PMC7046753-Table 4.xlsx-Base TF FOS-TF Name A FOS
Homo sapiens, Enrichr library Rummagene transcription factors

Study: PMC7046753
Set type: gene sets mined from supplementary tables of open-access papers
Resource: https://rummagene.com/

Genes (361):
TBL1XR1, ZFX, NFE2, BDP1, RBFOX2, SREBF1, PHF8, ZKSCAN1, PHB2, KLF16, SMC3, RAD21, RBM22, NR0B1, PRDM10, HNRNPK, PTTG3P, PML, ZNF263, ZNF148, E2F4, SMAD5, NFRKB, PTTG2, POLR2B,
POLR2G, HMBOX1, REST, SAFB, CBX5, ADNP, RBM15, SRSF7, SOX6, TBP, CHAMP1, STAT5A, TRIP13, ZNF24, FOXA1, THAP1, RAD51, BCOR, TRIM24, ZMIZ1, POLR3A, FUS, EWSR1, PBX2, HNRNPH1,
ZZZ3, IRF9, ZNF830, ZHX1, AGO1, HDAC8, PYGO2, ZBTB2, SRSF1, MLLT1, ZNF687, POU5F1, MEF2D, PTBP1, THRAP3, NCOR1, MCM5, FOXM1, NCOA4, ELK1, MAFG, NONO, CTCFL, HDAC3, MAFF,
TAF15, NEUROD1, ELF1, SPACDR, IRF1, UBTF, ZC3H8, ATF4, EP400, RXRA, NFYB, PAX8, EZH2, FOSL1, RBBP5, PBX3, ZNF282, KLF1, PRDM1, TEAD4, JUN, ASH1L, GATA2, SAP30, XRCC5,
SMARCC1, TBX21, HMGN3, ARHGAP35, BCL11A, CEBPZ, CBFA2T3, HLTF, MNT, NR2C2, ZBTB8A, E2F1, ZNF395, BRF2, SMAD2, FOXJ2, SMAD1, RUNX3, SMARCA4, SNIP1, NFXL1, ESRRA, SRSF9, KHSRP, MITF,
BHLHE40, KDM1A, MGA, GTF2A2, RBM14-RBM4, PRPF4, JUND, MEIS2, U2AF1, POLR2A, ILF3, GATAD2A, ZSCAN29, PCBP2, BRCA1, EHMT2, LEF1, ARID2, CHD2, TEAD2, ZNF592, CREB3, NR2F2, GTF2E2, GTF2B,
MCM2, NKRF, USF2, SREBF2, ILK, CBX3, TAF1L, NR2F1, TCF7, CREB3L1, ZNF644, CTCF, ELK4, SMARCE1, HDAC6, KDM5B, ZNF217, ARID3A, CHD1, ZBTB40, CHD4, NFE2L2, FIP1L1, BORCS8-MEF2B, NR2F6,
SPI1, ZNF143, RFX5, MXI1, PKNOX1, ZBTB11, GATA1, TAF1, IRF4, DIDO1, PTTG1, CBFB, NFATC1, E2F5, ATF2, ETV1, KDM4B, U2AF2, ZNF207, SUPT20H, ZNF274, LARP7, SIX5, STAT3, IKZF2,
SUPT5H, BRD9, GMEB1, MEF2B, HDAC2, MYBL2, GABPB1, MAZ, MYNN, BCL3, NR2C1, ZNF318, MTA2, HES1, VEZF1, HNRNPL, IRF2, SNRNP70, GTF3C2, NRF1, IRF3, NELFE, RFX1, E2F7, ASH2L,
ELF4, RB1, RELA, MIER1, EMSY, SMARCC2, SRSF3, CSDE1, SMARCB1, TAF9B, XRCC3, PHF20, PCBP1, SMARCA5, MCM3, SIN3A, TFDP3, ETS1, BRF1, MEF2A, COPS2, ZEB1, POLR2H, ZBTB33, THRA,
GABPA, RELB, HNRNPLL, ARID1B, KLF13, CUX1, RBM39, HCFC1, AFF1, EED, HNRNPUL1, MBD2, POLR3G, NUFIP1, CTBP1, JUNB, ZNF507, ETV6, SKIL, MTA1, ZNF354B, NR4A1, NCOA6, RBM14, ZNF622,
ZBTB7A, USF1, GTF2F1, HINFP, SP1, E2F8, MTA3, RBM17, BMI1, ZMYM3, RLF, KAT8, ID3, RBM25, RCOR1, DEK, L3MBTL2, BATF, CBX1, KLF5, HSF1, NFYA, FOS, COMMD3-BMI1, IRF5,
MAFK, ZC3H11B, CEBPB, E4F1, DPF2, E2F6, FOXK2, YBX1, ZC3H11A, ATF7, NBN, ATF3, DEAF1, GATAD2B, SFPQ, CREM, TFDP1, KAT2A, BACH1, YBX3, CC2D1A, ATF1, SIN3B, CBFA2T2, ZNF512,
CCAR2, NFIC, BRD4, TAL1, MYB, ARNT, TCF7L2, HDGF, NFE2L1, CCNT2, STAT1, DACH1, YY1, MEF2C, CAVIN1, MAX, ETS2, PHF21A, CBX8, SETDB1, CDC5L, EP300, WRNIP1, SIRT6, ZNF384,
ZFP91, RBM34, TOE1, TAF7, DNMT1, POU5F1B, SAFB2, NFATC3, ZKSCAN8, ZFP36, DDX20
